Gene set: PK-59
Species: Homo sapiens
Database: Harmonizome dataset Klijn et al., Nat. Biotechnol., 2015 Cell Line Gene Expression Profiles
Description: A immortal human cell line cell that has the characteristics: Human cell line derived from pancreatic cancer. TKG0492 (Deposited from Tohoku Univ.). (Cell Line Ontology, CLO_0050100)
Set type: cell line
Association: gene-cell line associations by differential expression of gene across cell lines
Measurement: gene expression by RNA-seq

High expression (697):
ARHGEF18, DDA1, COLGALT1, SIN3B, FCHO1, NR2F6, PGLS, TCEA2, STMN3, ZNF787, MYD88, LPCAT4, GTPBP3, MAP1S, HRH1, ATG9B, ABTB1, BABAM1, ZNF358, CEACAM1, NIPAL1, LYPD3, PPP1R13L, MARCHF5, PEX11G,
LOC100131262, LDLR, PTK6, MRPL34, MYO9B, PRAG1, FLNB-AS1, MED10, MYADM, MVB12A, KLF3-AS1, TMEM43, CALHM2, WIZ, HAUS8, ANO8, ANKS6, POLM, RAB5A, NDUFA7, FLNB, GLUD1, SHKBP1, EPN1, MAOA,
SULF2, RPS6KA5, DEDD2, DNAJC15, POLR1G, PNPLA6, MEGF8, ZNF574, FBXL12, CNKSR1, CD99P1, RALBP1, CPTP, KDM1A, ALS2CL, RAET1E-AS1, SH2D4A, HNRNPUL1, DGKA, GREB1L, MROH6, BRD4, SMG9, ZNF414, KLF2,
CCDC120, LRCH4, LRRC8A, LIPA, UCKL1, OCEL1, PDCD6IP, RAD23A, ZNF628, VSIG10, NECTIN2, TPD52L2, SLC44A2, PPT2, SCAF1, FAM86B3P, PKD1L2, RNF39, TWSG1, ZNF473, SAV1, ADGRE5, ZNF317, SLC35G1, SLC2A4RG,
RPL12, PDE2A, IGFBP6, HSPBP1, ADAMTSL4, DDX27, RAB8A, MNMIP1, H19, CAPNS1, MVK, FXYD5, NKPD1, ABCB8, GOLGA7B, ZSCAN5A, RGL3, MIR4754, S100A5, DCAF15, YTHDF1, MXRA8, DAPK1, PIGT, RAB11B,
HACL1, PTDSS2, CHMP2B, GSK3A, ACTN4, ZNF664-FAM101A, KEAP1, MATN1-AS1, XRCC4, KLC3, TMEM160, OSER1, ZNF557, ABHD8, PTGES, BICRA, LPCAT2, RHPN2, CYSRT1, NMU, MARVELD1, SNORA31, PRSS36, USE1, UPK2,
HYAL1, PPP2R1A, RAB11B-AS1, PGF, RAVER1, SLC45A4, SKA3, SLC9A8, RTEL1-TNFRSF6B, LOC100130547, SHANK3, PLEKHN1, RTEL1, ZSCAN12P1, SLCO4A1, DNM2, B3GNT7, DAAM1, CAPN12, VAPA, ARFRP1, TNK2, TWF2, STRN4, TOMM40,
CAMK2G, MAPK8IP3, SLCO4A1-AS1, PLEKHA7, CNOT3, L3MBTL3, SOX15, PRMT2IP, KLF3, TAMM41, PACSIN3, SH2D2A, PNPLA2, LAMA3, TGFA, SUN1, VASP, TMEM139, ITPKC, CST3, SOX7, LOC100507547, ITPRIPL2, TRIM28, RUVBL2,
TCF7L2, FLJ32255, PPT2-EGFL8, ZDHHC3, SLC12A7, PLD2, WFIKKN1, PHF2, TECR, NEURL1, ITGB1BP2, LHB, DMAC2, TIMP1, DENND1A, CDIN1, LRP11, ETHE1, RALGPS2, HYAL2, PODXL, PPP1R26, PRR12, SLC7A7, PLAAT3,
BAIAP2, ZNF335, DNAJB1, LOC100129518, PHLDB3, XAB2, SLC29A3, NOS3, MUC4, STXBP2, SLC25A37, MAEA, ARHGEF1, PRKD2, OSBPL7, ZSWIM4, ABHD5, CD99, SLC39A4, TSEN34, SLC17A5, DUSP7, TBC1D17, GIPC1, HOXA3,
PYM1, PRICKLE3, MATN1, ZNF165, CALM3, DNAJB6, NACC1, CD109, C19orf44, UBE2C, PKP3, DMKN, MRPL4, ALOX12B, REEP4, TNFRSF6B, BCL2L12, JUNB, RBMS2, AP2A1, SH3KBP1, MAP2K7, MYOF, PEDS1, SLMAP,
FLVCR2, CAV2, SP2, KLF4, BMP1, CHERP, AXL, ENO1-AS1, CCDC93, LRRC20, POC1A, AKT1S1, OTUD1, GMEB2, RFX1, DAG1, ABHD16B, ZSCAN22, CDON, RPS21, PLAUR, SLC34A3, PORCN, NDUFB7, ZSCAN5B,
ZNF761, FGD5-AS1, ZNF185, PKN1, SLC35E1, ARHGEF16, SARS2, MKRN2OS, FAM32A, TRIP13, QNG1, CYP2S1, TMED1, EML2-AS1, KMT5C, LY6E, PP2D1, WDR83OS, TRPV4, NUDT15, UBA1, TNFRSF10A, DUSP10, TBC1D5, SNX9,
PRKCSH, KCTD5, OXSR1, CDCP1, PAK4, RHOF, MCOLN1, SWSAP1, ISOC2, DOCK9, FIZ1, LSR, NTN4, MEIS2, TJP1, PEDS1-UBE2V1, OSGEP, ITCH, PRMT1, C1orf220, VPS4B, UCKL1-AS1, CRYBG2, FUT8, MIR4750,
OXTR, TLE1, CLSTN1, SLC27A1, NEDD4L, SAMD4B, AFAP1L2, NADK2, SEMA3B, HAPLN3, MED25, FHIP2A, STAU1, TNXB, PRX, CANT1, AKAP8, SERINC3, PTPRH, CAPRIN2, EIF3C, TNFRSF21, LOXL4, RGS19, PRNP,
ZGPAT, RAB11FIP1, ZNF444, CLCN4, RASSF7, AMN, PRPF6, MXD1, PRMT5-AS1, EPHB4, PARD6B, OPA3, ATPSCKMT, FLJ23867, SLC8B1, LATS2, MYL12B, LOC338667, ENTPD6, SPIN1, LTBP3, SAP25, WDR1, OSTF1, TXK,
PYGL, PLAT, PLK3, TIMM29, VWA1, SEMA3A, SPINT2, ZBTB46, FDX2, CATSPERZ, SYS1, TMEM120B, RAB43, BTG1, PRMT5, ZNF318, CTDSPL, SOAT2, IRF3, GPRC5B, ADGRG2, WDR62, MYBL1, CLMB, AFAP1,
SUGT1, TGM2, RNF24, MYL12A, RPS6KA2, AFG2B, PGBD3, PSCA, PMEPA1, ACAA1, ZNF792, AVIL, AVPI1, ARFGAP1, SYS1-DBNDD2, DUSP14, ELF4, TMEM86B, AKT2, SAMD10, LRFN3, ASAP2, FERMT1, KCNJ14, RPL18,
POLR2I, ARK2N, LOC100506990, MIR23AHG, ERCC1, NR2C1, JUP, CLDN4, SLC75A1, RNF6, KIF13B, ARRDC1, MIR937, SUSD2, KLF6, CCDC51, CTSL, TMEM109, NCOR2, PBX4, VSIR, GNAI2, SNHG11, INPP5E, DYRK2,
STAMBPL1, BTRC, PIGU, DUSP4, TNFAIP1, ALG13, UNC13D, WDR83, CTU1, EML2, YWHAB, CDC37, DHX34, F3, LCK, MKNK1, CDK14, NANOS1, TAF4, GALNT12, SPON2, MTG2, KCNJ5-AS1, KRT80, MTMR14,
CLPTM1, PPDPF, MIR943, C19orf53, ARAF, TRIM35, TNFRSF10A-DT, TPM4, TMBIM1, AGAP11, ANO1, FUT8-AS1, GADD45GIP1, SYCP2, IFRD2, ALDH16A1, TRAPPC5, RNF224, RPS5, NELFB, KCP, IL4R, EIF6, OGFR, FTSJ1,
PERM1, MGAT5B, MIR3936HG, ZFAND2A, ZNF611, LPAR2, ZDHHC6, RPRD1B, AMPD3, ZFAS1, PTGER4, ANKRD13B, UBE2V1, CRISPLD2, ZNF765, NUP210, LIME1, SDCBP2, PHF7, SPEF1, LTBP4, TPM3P9, DOLPP1, TMEM87B, TGFBR3L,
PTPN1, CPNE1, ZNF845, ACSS2, MIR1914, SERTAD1, SNORD58B, DHRS1, LAMA5, PARP4, PROX2, SLC25A22, ACOT7, PLEK2, PCDH1, KIF9-AS1, ANO7, MPL, RIPK4, CC2D1A, DOCK5, CCT5, DYNLT4, SGMS2, DPP9-AS1,
GID8, ZNF558, CAP1, KCTD9, DLEU2, BOK, LIMS2, VILL, ANKRD28, TMOD3, CAPN7, PHF19, CHST11, UBL3, ERCC2, OSBPL2, VTI1A, FBXW9, CSGALNACT1, SOX9, AURKA, NSUN2, PIAS1, CHID1, GJC2,
TNNT1, PAN3-AS1, SORBS3, SLC6A6, GRIP2, GRWD1, RPUSD3, MADD, ZGLP1, BLOC1S3, MFHAS1, RHOBTB2, STPG4, VAPB, MST1R, DBNDD2, FAM167B, SLC43A2, EPS8L2, TBC1D12, PEAR1, ERRFI1, KLHL18, WRAP73, HYAL3,
OVOL3, LRATD2, EIF1AX, ACTMAP, ADAM9, AOX2P, LOC145694, LBH, SLC22A4, PUDP, MMP19, CCDC97, INF2, ITGB4, LOC100129046, PDE12, IP6K1, IER2, DNAJC25-GNG10, DOCK6, NCKIPSD, HOOK2, CFAP157, ADAP1, STARD13,
CYTH2, POTEI, RPS15, IL11, NAPRT, MIEF2, SYTL4, TJP2, VASN, PXYLP1, SOCS6, HMGCS1, PDLIM1, FGF18, B9D2, TMEM198B, CATSPERQ, PCSK6, CLDND2, ASF1B, SERPINF2, QARS, TMA7, SNORD49B, ADM5,
YIF1B, UACA, PLAC8, GRB7, FLII, NDFIP2, SMIM7, DPYSL2, EXPH5, GBE1, FURIN, TGFBR1, SRD5A1, CA5BP1, C19orf33, MFGE8, NFE2L3, PALM2AKAP2, POMGNT2, HAUS5, GNG10, IDE

Low expression (869):
ZNF555 KIAA1586 H3P6 ELOA-AS1 TBCE ZFP69 ARNT CIBAR1 ZNF391 ELOA NUDT17 APOL4 GGH TMCC1-DT TECTA SRP9 FAM186B SFXN1 COPA RBM10 RECK DYRK1A ZNF613 PIN4P1 ABHD1
EPRS1 TUT4 CATSPERD FAM89A GNRHR TBX21 RFX7 KCNAB1 PI4KB APTX C10orf88 TBCEL LRP2BP NIT1 RBBP5 ZFP69B SNORD1A KRABD3 ANKRD17 ZNF433 FAAHP1 TNRC6B WAC CDIPTOSP FP6628
GNPAT NNT-AS1 RSPH4A ZNF254 RNF187 FMO4 PRKD3 IFT172 TIMM17A RNF115 MSL1 LCA5L DEDD STON1 FBH1 LYG2 DNAJB13 SRBD1 LOC100507053 CARNS1 PBRM1 UROS HAX1 BRWD1 VPS45
CCS KLHL12 MCTS2 SCML2 PHOX2A UCK2 RO60 TIGD6 RBM4 FSD1L BCL9 LAGE3P1 COP1 NAGA DRC8 CKMT2 GPR155 HSD11B1L H3-3A C21orf91-OT1 TMEM161B-DT USP31 SUMO1P3 LRRC27 PEX19
NECAP1 KDM5A LOC399815 WDR26 VPS26C CD81 GET1 FLJ41757 BAG2 DUSP18 MORN4 LINC01140 XPR1 TSNAX LOC100506870 TSEN15 IFNAR2 BPNT1 METTL14 PIAS3 LINC02693 RTCA-AS1 SNX4 CHD1L EYS
SUCO WAC-AS1 MATR3 PPP1R15B LOC100506473 TOMM20 SAXO2 SDE2 G3BP2 EVL SCPEP1 ARMCX3-AS1 NFX1 ACSBG2 ARID4B BIRC6 NEB LRRC23 PPP3CB TMCO1 JMJD4 RBM34 STON1-GTF2A1L VKORC1 MORN2
PSAT1 FBXO41 RPS6KC1 RAB3GAP2 PARD6G PPP2R3A SMG8 TCEAL4 NDUFA6 AKIRIN1 NPC1L1 ZNF771 NOAZFP PIERCE2 EXO5 C21orf91 DYNC2LI1 CD37 LOC100130093 RPRD2 ALDH8A1 SDHC GPATCH2 SLC25A51 CYB5R1
MIA3 XRN1 UBE2Q1 RNF5P1 MIR548D1 NRSN2-AS1 FAM204A ATG10 SPRTN CLIC2 CLCC1 SPACA6 COX7A2L TTLL1 YY1AP1 ZNF451 MIR3658 ZNF638 ZNF638-IT1 COL4A3 ERO1B SNRPE EXOC8 TANK AEBP2 LOC100507564
SCLT1 SH3BGR H2AC12 EID3 NIPSNAP2 BTG3 ZC3H11A SMYD3 KCNH4 CELF5 UHMK1 INTS7 SPATS2 NELFE RAB42 LOC100130357 CFAP96 NEXN-AS1 RBM20 SSBP2 RAB11FIP2 PHACTR1 NNT ATRX MTG1
VASH2 LYRM9 LOC100147773 GJA9 USP34 ASH1L HARBI1 IPO5P1 RAD51C GRK3 RAP1GDS1 THEMIS2 KYAT3 CIMIP2B LOC654841 TMEM177 SMARCA5 FAXC MT-TR HNRNPU MFN1 ELMOD2 CPPED1 RRAS2 USP13
ENSA ZMYM6 FBXL9P DNAJC27-AS1 LRP12 SNU13 ASH1L-AS1 LPGAT1 EIF3A TRIM17 LOC100507599 TPI1 SCYL3 CCDC102B GNA13 ZNF649 TOPORS TTC3P1 SSR3 PKIG IPO9 PRPF40B BOC BSX TOMM40L
FERRY3 MRNIP TTN-AS1 ZNF281 SFXN4 ACTR2 AP4M1 TATDN3 MT-TH METTL13 TBC1D32 PHGDH SEC62 PPP1R12B GDPD1 SLC19A2 GRIN2C TFR2 LTAP1 DCAF6 TXNRD3 TRIM34 GK HGD EGLN1
GORAB M1AP METTL23 NDUFB4 TMEM219 THAP7-AS1 KANSL1L ZNF709 ELK4 POLR2B TRAPPC11 ZMAT5 ARMCX6 TAF5L C1orf50 GTF2F1 LOC100129216 ITGAL TUBD1 LONP1 PRRC2C AP4B1 ACBD3 OXLD1 LAMTOR3
PMVK TCEAL8 LOC100507554 LOC100652972 CERK SCARNA10 NDUFS4 UBA6-DT FAM24B-CUZD1 PRUNE1 MIR632 TIFA HAPSTR1 DNAJB7 PARPBP DNAH14 CLTA RMND5B UAP1L1 MFF PRADC1 CCDC87 USP50 DMAP1 TSNAX-DISC1
DDX17 DCAF10 MTA3 ARMCX3 LOC100289361 NTPCR CEBPZ RNF130 VPS18 MMAA ALDH1L2 USF3 TTC3 CD160 SLC12A2-DT BORCS5 LRRIQ3 SKIC8 TTN SNORA75 KPNA6 JAKMIP3 B3GALNT2 NUDT6 ZNF514
ACO2 OSGEPL1 TMEM9 HPX VPS28 PHC3 MSS51 RAB29 MIR4712 SBSPON GXYLT2 LOC100128077 DRC9 LOC100506679 NARF-IT1 BBX RUFY3 FLAD1 NSL1 GON4L GTF2E1 UQCR11 PRPF18 PARVB MSTO1
CNST KIAA0319 APOBEC3B ARL8A ZNF70 VCF2 NR1I3 NOCT MGA CCDC77 AGA BNIP3 VAMP4 RGS20 PPP1R10 TIPE1 CA9 ZNF726 CCDC167 LOC100506562 ZNF827 COA6 ANP32E AMPD1 VLDLR
ANP32A-IT1 POGK SPARCL1 BLTP1 DNAJC4 DRC2 USP32 CD4 PSMD4 JAZF1 PARL NDUFS2 PPP3R1 ERC1 FAM227B PPP1R2 MUM1 MPC2 NDUFA9 PEX11B L3MBTL2 ZNF681 MDS2 CEP162 MIR3917
SEC23IP RRAGD ZNF691 ADH5 USP46 ZNF639 CCAR1 C1orf21 DAP3 SCAND2P ZNG1E RFX3 DMXL2 ZNF738 MPZ SNAP47 EIF4ENIF1 ZNF25 GYG1 PGAP3 IL10RB-DT SESN3 ANKRD54 FAM53B DHX57
GEMIN8 YEATS2 CABP7 ZNF672 COG2 SPATA17 ACSL1 ZNF554 RALGAPA2 MTR KLF13 PLEKHA3 ANP32CP NDUFC1 MT-TE ORMDL3 ANXA6 SMIM30 SLC46A3 HSCB UBTF DUSP16 ODF2L WASHC2A FBXO17
MEX3B TMEM131L UTP3 COPB2 TRIM6-TRIM34 BBS7 ZNF18 FBXW7 ZMAT2 PLRG1 SLC25A17 HELZ C2CD5 CCDC192 TTLL13 ACAP2 AMBRA1 CERS6 WNK1 OLFML2A SUPT7L SNF8 MPPE1 DNM3 BPTF
CHD9 CCDC183-AS1 GLIPR1L1 SPON1 PIK3R1 ABRAXAS2 APC CCDC121 DUSP19 KCMF1 PEX13 LOC100505716 CBS NRXN2 TMEM200B PAK1 PPP1R21 ZDBF2 DOCK11 ZSCAN2 ZNF775 INO80B LOC100129361 TTL MLANA
OMA1 PALD1 NDUFB3 GPNMB SIRAL1 FNDC5 FAM151B MIR548AA1 PYROXD1 KMT2C PARGP1 ZFP30 H3C2 CHD3 TIAL1 ADIPOR1 SMAD1 ADAR RFESD PIK3R4 KLHL20 SNORA50C LRP6 PIPOX LOC100506282
RHBDL3 GNB4 PGAP1 SPATA9 SENP5 TOR1AIP2 NCK2 SPDYE1 STRADA INO80B-WBP1 GOLGA2P7 GRSF1 MFSD1 CEP85L CCNT2-AS1 ANKRD53 VPS37C GPAT2 SPOP ANKRD16 PLIN2 LOC100507670 UFC1 CCSAP LOXL3
TRIM36 USP46-DT LRP4-AS1 RNF20 KIDINS220 RIT1 GAPDH MDM4 RNF144B SF3B6 TRPT1 PEX5 PFDN6 LDHB PSME4 TXNDC15 SOS1 LOC100506325 DSE WDR37 DESI1 INTS12 PMCH MRPL53 HDAC8
MRPL51 PKP4 FRRS1 THAP9-AS1 STARD3NL ANKS1B COA4 NENF SNORA55 MIR922 PGBD1 TAS2R20 SAMHD1 XBP1 PPOX TUG1 WWC3 BLTP2 ZNF232 KIN NDUFA6-DT ZBTB41 BBS4 ATP1B3 GLB1L
CREM RNF169 PIBF1 SKP1P2 GYG2 GCAT MYADML2 LINC00342 FAM220A TRIM78P LSMEM1 FAM227A H2AZ1 WDR11 EIF5B COMMD7 LINC00467 ASPM KLF9 MORC3 CATSPER2P1 PREB MTRES1 VAMP1 RABIF
SNAPC3 UGGT1 PACC1 STK32C LOC100506544 ZNF774 HERC1 EXOSC9 INO80D GSTA4 ATG4C MLLT3 SNX27 CACNA1C EPHX1 AASDH SLC41A1 PRCP STIM2 SLC26A2 ABRAXAS1 FRG1BP DPY19L3 UBE2D3 DYRK3
ZNF76 C4orf33 CLINT1 ETF1 PAAF1 SSR1 NOMO3 RSPH9 PPP2R2D SEC24D PFDN2 AS3MT SLC29A4 DCTN3 ACMSD VCF1 MT-TM NBAS DHX36 MGST3 ZMYM4 MACIR NUFIP2 SNORD51 THTPA
PTPRN BCYRN1 RRP15 ATP5PD SAFB2 GBA1 MRPL24 FBF1 MIS12 BTBD18 TMEM165 NME4 TLDC2 ALMS1 NPIPB4 CTSF COQ9 SCIMP VRK2 GOLIM4 UBR4 CD72 PRPF40A PARP8 CLTC
SELENOO DNAL4 LOC440300 SFXN5 METAP1D VPS72 MPND TBC1D10C C7orf25 SPAG5-AS1 BCCIP NETO2 ZNF678 SCRN3 PHF20L1 MT-TW CNPY3 NSUN4 MT-TQ INTU PARP1 TMEM183A RHOT1 NFIB SRP54-AS1
MRPS14 RIOK2 NUDT5 EPHB2 PUS3 SFPQ HDGFL2 LOC642423 CDC73 SAFB DDB1 LOC646214 SSBP3 NRSN2 GBA1LP RUNDC3B ZMPSTE24 GSTCD SRP72 RAB24 CEP350 DSTYK RUNDC1 AP4B1-AS1 DDX42
SCUBE3 DNAJC13 PTRH2 CKMT2-AS1 SEC61A2 LINC00294 MIR555 ITPKB MTDH ZKSCAN4 SKIC3 TTC19 SETDB1 FKBP14 GEMIN6 FKBP7 UQCRC2 PRR14L TFDP2 OTUD7B KRCC1 CERS2 PCBP1 RPL23AP82 MRPL9
ARMH4 S100PBP ABCF3 NBR2 TCEAL9 LARS1 PRG4 C6orf163 MAPKAPK2 CCDC159 ZNF844 HSDL1 CHEK2 TUBA8 U2SURP PPP6R3 POLR3H TEX14 LOC100134091 NECAB3 NIPSNAP1 SFI1 ARID3C CRYBG3 FAM53C
EGF RHOBTB1 ARHGAP24 PLCD4 RAG2 PRIMPOL ARMC8 LOC100510710 MAP7D3 SESN2 ST6GALNAC2 SLA2 ADCY10 RBMX2 SSX2IP SNX25 LIN9 ZNF778
